ZNF790 (zinc finger protein 790)
Homo sapiens, ChEA3 tissue library, skin

Content: genes co-expressed with the factor in samples of this tissue

Co-expressed genes (300):
AC016712.1, ABHD1, PCDHGA8, LILRA2, NLRP12, FRMPD3, ZNF674, AC110926.4, CYP3A43, BCL2L15, SPIB, ZNF345, RP11-229P13.2, FRRS1L, CFAP97D1, ACOXL, BEND2, SVOP, FAM227A, AP006285.1, AP006285.2, STMND1, ATP1A4, OTUD6A, PRSS40A,
FCRL2, HAMP, SLC26A8, PLA2G2C, POLN, IYD, CEACAM22P, ASB18, RP11-586D19.1, AC019109.1, MRPS17P1, TERB1, RP11-809N15.3, RP11-566K19.12, KLB, PRR27, HMGB1P39, ATP6V0D2, NR1I3, TMEM67, PSPN, NPFFR1, TMPRSS11BNL, YWHAQP5, KCTD19,
PDCD6IPP2, PLEKHD1, MDS2, CTD-2521M24.4, WFDC8, CABP4, TCF23, RPS6P20, LGSN, ZNF713, ANKRD62, TLR10, CIROZ, RP11-124D2.7, FCAR, SCIMP, CCDC198, FFAR4, MEFV, SYT5, OR51E2, CATIP, MYT1L, BOLL, TBXA2R,
NCMAP, DGKB, AC111200.2, TRAPPC2, IZUMO1, FAM153CP, ADGRD2, KCNK3, CYP17A1, CEP76, SIGLEC8, ZNF382, AC156455.2, TAF1L, ONECUT3, AC009967.3, SIGLEC11, ZIM3, ZNF385C, SLC13A5, ZNF835, GOLGA6L22, PRXL2C, C1orf167, UNGP1,
RP13-130D24.1, ACTG1P9, KCNA7, TMEM213, KCNG4, RP11-58E21.1, CRX, GP2, ADRA1A, ZNF169, DMBT1L1, RP11-804M7.1, IAH1, IARS2P1, DAND5, MSANTD1, SEC22B, PPP5D1P, SLC7A9, DRC8, RP11-169L17.3, SLC36A2, CRTAM, CNBD2, SERPINA10,
CYP1A2, TTC16, PDE6A, SULT2A1, ZNF557, MTND4P30, RP11-346I3.2, TMEM266, SEPTIN7, PTCHD1, KCNE3, C5AR2, SLC28A2, SCN3B, VENTXP4, SNTG1, AK9, RP11-310N16.1, RHBG, CDC20B, SH2D6, SRARP, VSIG1, PDE4C, NYAP2,
METTL6, CCDC62, CAPZA1, MKRN9P, CNEP1R1, RP11-330L19.2, ARL11, CATSPERG, RP11-77H9.1, SLC30A2, RP11-270M14.1, LINC03042, HCAR1, RSPH10B2, F2RL3, LRRC36, POU5F1B, NWD1, KBTBD12, SMIM31, ZNF383, PTGES3L, TPTE2P2, AL354828.1, KCNE1,
C2orf92, ZNF556, CTC-281F24.3, AC005176.2, GSTT4, SLC52A1, NOS2P3, MARCKS, TMEM78, IMMP1L, CSNK1A1, AGBL4, AC063976.7, BNIP3P28, HSD17B13, PRR19, TLCD3B, ELOCP33, CTCFL, AC005281.1, KLRK1, NUDT19, SYNJ2BP, MILR1, CTRC,
MTCO1P25, KLHL35, RP11-266I3.1, IAPP, C2orf81, NMNAT1, CTC-543D15.1, WBP2NL, SLIRP-OT1, AMD1P4, FNIP1, CLNK, MORN3, ADAM29, SPMIP5, ZNF843, STRC, AGXT, SLC36A3, SLC11A1, KIF6, ACBD7, RP11-583F2.1, CIBAR1P2, CTC-539A10.7,
RP11-153I24.5, TSPYL1, RP11-1016B18.1, BNIP3P37, GLRA3, TSGA13, MISO1, PDZD7, C8orf34, IZUMO2, OLA1P2, RP1-217P22.2, CD300LG, STRN3, NAP1L6P, WNT9B, TBX6, PPP1CB, PRAM1, GTF2IP11, HMGB1P8, MTFMT, MACROD2, TOR1AIP2, SLC19A4P,
RP5-1000K24.2, TRIM73, LRRD1, MINAR2, FLJ42102, SEPTIN14, AC010886.2, SKP1, TMEM130, ZNF774, RP11-333E13.4, NMUR1, PAN3, WDR17, AAMDC, ZNF665, USHBP1, DACT3, WDR31, HSCB, ANXA13, ABCC13, IL10, SLC14A2, TBL1XR1,
CMB9-22P13.1, DFFB, RBM22P2, AKAP5, CHST6, RP11-208P4.1, PRND, RP11-260N14.1, DPY19L1P1, TYW5, Z97634.3, THAP6, ZNF566, A1BG, TMEM105, SAG, RP11-362F19.2, SLAMF6, GALR1, CTD-2542C24.2, NUGGC, CDH18, RP11-15G8.1, NIBAN3, TASL
